# MP:0003215 renal interstitial fibrosis

Organism: Mus musculus
Source: Enrichr library MGI Mammalian Phenotype 2017
Set type: genes associated with a phenotype

Genes (37):
Aga, Agt, Agtr2, Aprt, Aqp2, Cd1d1, Col4a3, Col4a4, Crb3, Crim1, Dact3, Dcn, Gdnf, Glis2, Grhpr, Hspa5, Kcnn4, Lama5, Lep, Lgmn, Lin7c, Magi2, Mas1, Nos3, Nphp3,
Pkhd1, Pkd1, REN, Sdccag8, Slc2a9, Smad3, Xdh, Tmem218, Trpv5, Umod, Wt1, Wwtr1
